hydroxyacid-oxoacid transhydrogenase activity
Aspergillus nidulans FGSC A4, Gene Ontology annotations

Catalysis of the reaction: (S)-3-hydroxybutanoate + 2-oxoglutarate = acetoacetate + (R)-2-hydroxyglutarate.

Identifier: GO:0047988
Parent terms: is a oxidoreductase activity, acting on CH-OH group of donors
Aspect: molecular function
Evidence codes: IEA electronic annotation

Genes annotated directly (1):
- ANIA_01868 (hydroxyacid-oxoacid transhydrogenase): enables, IEA
